Organism: Saccharomyces cerevisiae
Source: TFLink, small- and large-scale evidence

Targets (18):
BOI1 DNL4 ECM22 HBN1 MSP1 PES4 PGS1 PUG1 RBA50 RRT15 SGN1 SNA2 SRO7 TOG1 TRX1 URM1 YRF1-5 YRF1-6

Transcription factor: MCM10 (Mcm10p)
